Therapeutic Target Database, clinical trial target

Drugs by highest clinical status
Phase 2: Imisopasem manganese (modulator)

Function: Destroys superoxide anion radicals which are normally produced within the cells and which are toxic to biological systems.
EC number: EC 1.15.1.1
Class: Superoxide dismutase/reductase
Synonyms: Superoxide dismutase [Mn], mitochondrial
Gene: SOD2
Target: Superoxide dismutase Mn (SOD Mn)
